Disease: Thiamine Metabolism Dysfunction Syndrome 4 (Bilateral Striatal Degeneration and Progressive Polyneuropathy Type)
Species: Homo sapiens
Database: Rat Genome Database disease ontology annotations
Identifier: DOID:9004450
Synonyms: BILATERAL STRIATAL DEGENERATION AND PROGRESSIVE POLYNEUROPATHY; PROGRESSIVE DEMYELINATING NEUROPATHY WITH BILATERAL STRIATAL NECROSIS; STRIATAL NECROSIS, BILATERAL, AND PROGRESSIVE POLYNEUROPATHY; THMD4
Parent terms: is a polyneuropathy; is a inherited metabolic disorder; is a Nerve Degeneration
Evidence codes: IAGP association of genotype and phenotype

Genes annotated directly (1):
- SLC25A19 (solute carrier family 25 member 19): IAGP from ClinVar; IAGP from OMIM; IAGP from ClinVar PMID:25741868
